microRNA set: axon development
Species: Homo sapiens
Database: miEAA, miRPathDB GO Biological process mature

microRNAs (33):
hsa-miR-6132, hsa-miR-203a-3p, hsa-miR-135a-5p, hsa-miR-29b-3p, hsa-miR-34a-5p, hsa-miR-519b-3p, hsa-miR-6836-5p, hsa-miR-153-3p, hsa-miR-200c-3p, hsa-miR-1-3p, hsa-miR-429, hsa-miR-200b-3p, hsa-miR-29a-3p, hsa-miR-218-5p, hsa-miR-222-3p, hsa-miR-663a, hsa-miR-519a-3p, hsa-miR-376c-3p, hsa-miR-199a-5p, hsa-miR-519c-3p, hsa-miR-200a-3p, hsa-miR-126-3p, hsa-miR-487a-3p, hsa-miR-206, hsa-miR-101-3p,
hsa-miR-205-5p, hsa-miR-448, hsa-miR-34a-3p, hsa-miR-9-3p, hsa-miR-30a-5p, hsa-miR-22-3p, hsa-miR-21-5p, hsa-miR-9-5p
